# M3 neuron

Organism: Caenorhabditis elegans
Source: WormBase anatomy annotations

Neuron class of two pharyngeal motoneurons.

Genes expressed here: WBPaper00060815 (5):
- flp-13 (SPSAVPLIRF-amide)
- flp-18 (SVPGVLRF-amide 3)
- glr-8 (Ionotropic glutamate receptor L-glutamate and glycine-binding domain-containing protein)
- gpa-1 (Guanine nucleotide-binding protein alpha-1 subunit)
- inx-19 (Innexin-19)

Further genes annotated to more specific terms (252):
abf-2 abt-4 acc-1 acr-15 acr-17 acr-20 acy-3 aly-3 aqp-2 aqp-5 ast-1 athp-3 atln-2 B0228.7 bigr-1 C05C9.1 C08G5.6 C08G9.1 C15H9.9 C30G12.1 C34B4.3 C37C3.12 C50C3.17 C50C3.5 C54D10.5
C54E4.4 cbn-1 ceh-100 ceh-2 ceh-21 ceh-30 ceh-34 ceh-38 ceh-39 ceh-41 ceh-44 ceh-48 ceh-54 ceh-58 ceh-74 ceh-82 ceh-88 ceh-89 cep-1 cfz-2 clec-90 cpna-4 crim-1 ctc-3 cysl-1
D1053.3 D1081.4 daf-38 degt-1 DH11.5 dhrr-1 dma-1 dop-5 eat-4 eat-6 egl-36 ensh-1 exc-7 exc-9 eya-1 F13H10.6 F14B6.2 F16B12.5 F16B3.3 F16F9.1 F19C6.4 F19C7.8 F26E4.7 F26F2.8 F28C6.5
F28E10.1 F28F5.4 F29B9.5 F32D1.3 F35C8.9 F40F9.10 F42A9.18 F42C5.9 F48A9.2 F49E10.4 F53A2.1 F54D1.6 F54E4.3 F55D12.5 F56A11.4 F56C4.1 F56C9.8 F58E6.11 fbxb-70 fbxc-41 fbxc-57 flp-32 flp-4 flp-5 frm-3
frpr-16 frpr-18 frpr-4 frpr-5 glb-16 glb-19 glb-27 gldi-7 glna-3 glr-7 gpla-1 gpx-1 H10D18.5 H11E01.3 hil-7 hmp-2 igcm-2 iglr-3 ins-10 inx-3 jkk-1 K02E10.6 K07H8.11 K11E4.6 kin-33
kin-36 klu-1 klu-2 kvs-5 lec-3 lgc-13 lgc-14 lgc-17 lgc-18 lgc-19 lgc-31 lgc-38 lgc-47 lgc-49 lgc-55 lgx-1 lhpp-1 lin-41 linc-164 lntl-1 lron-12 lron-15 M02D8.5 M195.2 mec-2
mgl-1 mig-10 mnm-2 nab-1 ncam-1 ncs-5 ncx-1 ND6 ndfl-4 nhr-136 nhr-182 nhr-183 nhr-239 nhr-275 nhr-35 nhr-84 nlp-10 nlp-3 nlp-59 nlp-68 nmgp-1 npr-1 npr-14 npr-19 npr-2
npr-20 npr-24 npr-29 npr-6 nsph-1.1 nssp-20 nssp-35 nssp-41 nssp-73 pbo-1 pho-8 pnc-1 pqn-36 pqn-89 prhg-1 ptrg-1 pugs-6 qui-1 R07B1.13 R07B1.7 R11G10.3 ras-1 rgs-4 rig-3 rig-5
rig-6 rplp-0 ser-2 ser-3 ser-7 set-11 shl-1 shw-1 smoc-1 sng-1 spv-1 sqr-1 srd-49 srsy-2 ssp-28 syg-1 T07C4.3 T10B5.10 T13C2.2 T24F1.4 tag-120 tag-294 tass-1 tbc-17 tbx-2
trhr-1 tsp-13 ttr-44 ttx-3 twk-30 ubc-17 ugt-50 unc-41 unc-47 unc-7 vab-10 vamp-8 W03F9.4 W05H12.1 Y116A8B.4 Y116F11A.6 Y38H6C.20 Y40C5A.4 Y46E12BL.8 Y50D4B.1 Y53G8AL.4 Y55B1BR.6 Y66D12A.24 Y72A10A.1 Y73B3A.2
ZC443.2 ztf-11

Identifier: WBbt:0003754
Parent terms: is a pharyngeal motor neuron; is a glutamatergic neuron; part of metacorpus
Child terms with annotated genes: M3R (107); M3L (255)
